Set: ZNF775 human tf ARCHS4 coexpression
Species: Homo sapiens
Database: Enrichr library ARCHS4 TFs Coexp
Set type: genes whose expression correlates most with the named gene across public RNA-seq samples
Resource: http://amp.pharm.mssm.edu/archs4

Genes (299):
ABCA7, ABHD17A, AC007365.4, AC007394.3, AC079150.2, ADAMTS7P1, ADO, AGAP3, AKAP17A, AKNA, ALKBH7, ANAPC2, ANKRD13B, ANKRD13D, ANKRD31, ANO8, ARHGAP4, ARHGAP45, ARHGEF1, ARHGEF18, ARMCX7P, ASIC1, ATP13A1, ATP2A3, BBC3,
BBLN, BRI3, BTBD2, BTN3A1, CAPN10, CARD11, CARMIL2, CCDC106, CCDC149, CCDC88B, CCM2, CD19, CD37, CD79A, CDC16, CDC34, CDIPT, CDK5RAP3, CENPV, CFAP298, CHCHD10, CHKB, CNOT3, CORO7, CRTC2,
CSK, CSNK1G2, CTD-2218G20.1, CTDNEP1, CTXN1, CXXC5, CYBC1, DAZAP1, DBNDD1, DCAF15, DDAH2, DENND4B, DGKQ, DIPK1B, DPYSL4, DTX3, EGLN2, ELAVL3, EML3, EVL, FAAP100, FAM193B, FAM229A, FAM89B, FBRSL1,
FBXW4, FCHO1, FGF18, FIMP1, FLOT2, FMNL1, FSCN1, GAL3ST4, GDF1, GDI1, GIGYF1, GIPC1, GJD2, GLI3, GLI4, GMIP, GNAI2, GNG8, GPC2, GRK2, GRK6, GSK3A, GTPBP6, H1-10, H3-3A,
H3P6, HDAC10, HDAC5, HDAC7, HES4, HNRNPA1P40, INO80E, INPP5E, ISOC2, KCTD17, KDM4B, KLHL35, LCMT2, LHX2, LHX5, LILRA4, LIMD2, LIMK1, LMF2, LPAR2, LRCH4, LRRC14, LRRC47, LRRC70, LSM14B,
MAP2K2, MAP2K7, MAP4K1, MAP6, MARK4, MFSD2B, MICAL1, MIDN, MRPL41, MSRB2, MZT2B, NACAD, NELFB, NFKBIL1, NHLH1, NICOL1, NKAIN4, NLRP1, NME4, NOP53, NPAS1, NPIPA3, NSUN5P2, PABPN1, PACS1,
PAGR1, PAK1, PATZ1, PBX2, PBXIP1, PCBP1, PCGF2, PELP1, PEX14, PHF13, PHF21B, PIK3CD, PITPNM1, PKN1, PLEKHO1, PLPP6, POLRMT, POU2F2, PPDPF, PPP6R1, PRKD2, PRR7, PTDSS2, PTOV1, RAB11B,
RABL6, RACK1, RASAL3, RASGRP2, RAVER1, RCOR2, REC8, REEP2, RELA, REPIN1, REXO1, RFNG, RHOT2, RING1, RNF126, RNF166, RNF167, RNF44, ROBO3, RP11-109L13.1, RP11-147I11.1, RP11-195C7.2, RP11-325O24.5, RP11-390G14.1, RP11-397E7.1,
RP11-492D6.3, RP11-51F16.8, RP11-53I6.1, RP11-560B16.5, RP5-878I13.1, RP5-882O7.1, RPL10A, RPL11, RPL13, RPL13A, RPL13P, RPL17, RPL17P25, RPL28, RPL31P41, RPL37P6, RPL38P3, RPL3P4, RPL9P8, RPLP2, RPS11, RPS15AP11, RPS2, RPS27P14, RPS8,
RPS9, RPSA, RTF1, RTL8C, S1PR4, SAMM50, SAP25, SBF1, SBK1, SCRT1, SELENOO, SEPTIN6, SF1, SF3A2, SH2B1, SH2B2, SH2D3C, SHISA5, SIN3B, SIPA1, SIX3, SIX5, SLIT1, SMARCA4, SMARCD1,
SNN, SNRNP70, SPIB, SPSB3, STAG2, SUN2, SYNGAP1, TAFAZZIN, TBR1, TCF3, TCP11L1, TGFB1, TIFA, TLE5, TMC6, TMC8, TMEM121B, TMEM129, TMEM198, TMEM259, TNFRSF8, TRABD, TRAF4, TSC22D4, TSPAN11,
TSPAN18, TSR3, TUBGCP6, TWF1P1, TYK2, UBALD1, UBALD2, UBE2R2, UNCX, USP20, VPS37D, VPS51, WAS, WDR81, XKR8, XXBAC-BPG246D15.9, YES1P1, ZDHHC8, ZFTA, ZNF219, ZNF316, ZNF444, ZNF48, ZNF865
